microRNA set: mir-679
Organism: Rattus norvegicus
Source: miEAA, miRBase Family precursor

microRNAs (1):
rno-mir-679
